Organism: Mus musculus
Source: Enrichr library Allen Brain Atlas
Set type: genes expressed above or below the brain average in a brain structure
Resource: http://www.brain-map.org/

Up-regulated or higher (301):
Bpi Tafa4 Dntt Tas2r131 Nr5a1 Syt10 Kel Yes1 Derl3 Dusp23 Gkn2 Entpd8 Myocd Gpat2 Or1b1 Map3k10 Ipo13 Slc6a19 Csn2 Pnmt Cidea Asb15 Ap1m2 Cdh16 Lgr6
Pbx3 OR1L6 Slc22a14 Prim1 Gkn1 Marveld1 Tbc1d21 Ankrd17 C19ORF24 Or10c1 Pon3 Sigirr STRA13 Npc1l1 Slfnl1 Vipr2 Slc16a8 Fstl5 Gstm1 Uba7 Ablim3 Otx1 Ugt2b5 Dpp4 Vsig2
Btnl2 Trat1 Crisp2 Lama3 Kif26a Shc4 Slc5a11 S100g Cd300lf Kank1 Rad51c Cdhr1 Nrtn Il1rn Pik3c2a C1ORF162 Aurkc Figla Lipt1 Bard1 Mxd1 Cox15 INS Esyt3 Slc13a2
Prrt4 Npffr2 Arl13a Wnt5b CHST6 Ppfibp1 Ambp Alk Csn3 Sit1 Gfer Sim1 Usp51 C4ORF17 Pglyrp3 Snapc2 Mtap Baiap2l2 Ms4a13 Inhba Sall1 Chst9 Nek8 Fzd10 Hnrnpr
Tatdn3 Cngb3 Il5ra C3ORF18 Ndst4 Ca1 Nphp1 Rac2 Ugt2a1 Clec7a Slc60a1 Zfp503 Neu2 Nmb Dnajb9 Sntg2 Pstpip1 Wnt2 Slc9a9 Lyzl1 Kctd19 Fgfbp1 Fabp4 Nr0b1 Sebox
Tmem40 Filip1l Gabpa Chsy1 Gprc5a Sp8 Gabrr2 Spata22 Mcm4 Igsf1 Mmp21 Chmp6 Cpsf4l Cimap1c Cntln Wdr25 Dclre1c Gbp2 C9ORF116 Llph Gnpda2 Adamts18 Dcx Gstcd Plin1
Ankrd1 Kiss1 Il1rl2 Tfpi2 Nat8b-ps Adam20 Prokr2 Prr15l Crb1 Afm Neurog2 Ism1 Eppin Ly9 C11ORF70 Prpsap1 Cct6b Fastkd5 Rasa2 Siglec1 Filip1 Pcbp3 Arrdc5 Rnase13 Gabrr1
ZNF778 Alas2 Usp21 Sh3tc1 Kank3 Ptger2 Gpr35 Susd5 Ydjc TAS2R10 Hes1 Gtf2h1 Aldh3a1 Dlx2 Serpinb13 Zscan12 Chic2 Abcc6 Tcf15 Hnf4g Gnrh1 Rab44 Znhit2 Adamts19 Cpb2
Trip13 Ocel1 Nemp2 Map3k1 Samd3 Rpp21 Serpina5 Slc13a1 Commd1 Kcnb2 Mas1 Spata16 Fgfr4 Serpinb2 Nlrp9b HIST2H3A Mettl5 Lypd5 Zkscan5 Itgad Ccl5 C16ORF95 Prg3 Rab3d Htr7
Kcng2 Fbxo48 Casp4 Il5 Pdss2 Asxl3 Dpys KIAA2018 Efna4 Rapgef6 Ciao2a Fgf4 Eomes Hoxa10 Or1q1 Stab1 Hspb3 Gen1 Angptl4 Ccdc27 Cr2 Tmc1 OR1I1 Myot Ms4a3
Ftmt Gdpd3 KIAA0040 Or10a2 Trpm1 Atad2 Gng4 Emp1 Guf1 Nr0b2 Slc25a21 Zfyve26 Slc16a3 Cacna2d4 Gpr65 Pcdhb5 Rapsn Ddr2 Setbp1 Pcdha12 Psma8 C5ORF63 Actl6a Ugt3a1 Ehf
Tmem181a Pde6b Fgf8 Acot4 Agbl3 Bpifa1 Fbln2 Slc12a1 Has2 Tshr Plekha2 Txndc17 Golga4 ZNF595 Dsc2 Lrrc63 C20ORF173 C1d Gcnt1 Or4k1 Lypd3 Lama4 Noto Tnfaip2 Rnf183
Srd5a1

Down-regulated or lower (300):
Lgi3, Rcan3, Ephb6, KIAA1715, Cenpw, Emb, C19ORF66, Lrpprc, Dennd1b, Batf, Carmil3, Bbs2, Txndc8, Kndc1, Lmtk3, Sdhd, Atp8a2, Rabac1, Il6st, Ptprcap, Kcna2, Kcnj12, Atp1b3, Slc25a33, CYHR1,
Ctnna1, Aldoc, Itm2b, Polr1c, Trmt112, Ccdc82, Arl6ip4, Hdlbp, Zhx3, Ndufb2, Rpl28, Bloc1s1, Acly, Znhit6, Ola1, Hsd17b11, Clstn3, Mpp1, Tpt1, FAM127C, Ttc19, Paip2, Atp2a2, Flnb, Slc30a9,
Ctsd, St8sia3, Mad1l1, Ndrg2, Pcdh7, Atp5mc3, Chst3, Atp6v1g1, Pmvk, Cdh18, Ndufa8, Maea, Mast1, Orc3, Oprl1, Clic6, Septin9, Il33, Prrc2a, Klf7, Arl4c, Dsg3, Agtr2, Atp6v0e2, Mastl,
Vma12, Acadvl, Dctn2, Mapre3, Nop56, Tmem59, Fgf9, Eci2, Irx1, Snap47, Ssr1, Pgm1, Slc24a1, ZNF358, Smyd2, Pnkd, Aldh5a1, Stat5a, P4hb, Gdi2, Exosc4, Psma6, Cwc22, Nek4, Tm2d3,
Grb10, Pank4, Crebl2, Whrn, Rnf14, Rpl7a, Eml2, Fnbp1, Rcn2, Epha8, Usp9x, Eef2, Tcf20, Rnft2, M6pr, Abca2, Rpl6, Rps8, Wnt9a, LOC100129361, Irx3, Six3, Dgcr2, Zfp512, Resp18,
Hes7, Dnpep, Cox7a2l, Ndufs8, Akap12, Dvl1, Kidins220, Iqsec1, Rc3h1, Ankrd24, Ncs1, Peg3, Insig1, Slc1a6, Dnali1, Dppa5a, Lamtor2, Fbxo10, Glb1, Mpi, Tubb2b, Fem1b, Ltbp3, Atmin, Phax,
Tspan2, Prepl, Gas6, Lipt2, G6pc3, Alg2, St8sia4, Enpp5, Sqle, Rimklb, Hmx3, Chrna1, Tro, Haghl, Cldn14, Tmem43, Clcn5, Mta3, Akr1e1, Rpl10, Skp1, Klhdc10, Hspa4l, Rbms3, Clcn6,
Rps20, Ankrd55, Vat1l, Smg6, Bend6, Klf6, Trappc4, Nrsn2, Nfic, Sntn, Map4k2, RPS4Y1, Ccdc92, Rab9b, Sin3a, fh, Phb1, Tafa5, Scg3, Bcap31, Glyr1, Tyw1, Chchd2, Rps27a, Mtss2,
Pdia4, Mrpl22, Ubfd1, Hspd1, Pars2, Atp13a2, Me1, Cd81, Spag9, Fam149a, Sst, Slain1, Specc1, Rgl2, Phf1, Flywch2, Pcsk1n, Tmem11, Ndufa6, Pttg1, Cr1l, Nsg1, Pdcd6ip, Fggy, Naxe,
Optn, Sncg, Sgpp2, Itprid1, Stard10, Rpl26, Nova1, Timm8b, Tecta, Hapln4, Caskin1, Uba2, Cstb, Rps6, Arhgef40, Otx2, Hdhd3, Yipf2, Sacm1l, Ephb2, Frmd5, Slitrk6, Hes6, Atg4b, Rplp0,
Slc7a10, R3hdml, Col15a1, Osbpl9, Lypd6b, Chat, Tulp1, Snx27, Cct8, Wbp2, Susd2, Plxna1, Dipk1a, Abca3, Nmnat2, Dgkq, Plcb4, Aifm2, Clasp2, Hdac11, Tmed1, Prr18, Rpl24, Nae1, Pink1,
Uncx, Ndufa12, Pdcd2, Serpinb6a, Clasp1, Tbcd, Rps24, Glt8d1, Dusp26, Secisbp2, Igfals, Sdf4, Chek2, Ate1, Dhrs13, Ctsb, Naca, Rere, Adam23, Arl2, Smchd1, Poglut1, Tsc22d4, A1bg, Psmf1

Set: layer 1 of AOV cortex
